# Influenza A

Organism: Homo sapiens
Source: Enrichr library DisGeNET
Set type: genes associated with a disease
Resource: https://www.disgenet.org

Genes (11):
IVNS1ABP HIF1A IVD RAB39B CPSF4 PTPN11 HAX1 XPO1 AIM2 PDIK1L IFNB1
